# N-OLEOYLETHANOLAMIDE

Organism: Homo sapiens
Source: DGIdb

Targets (5):
- GPR55 (G protein-coupled receptor 55): agonist; GuideToPharmacology
- CYP1A2 (cytochrome P450 family 1 subfamily A member 2): DTC
- HSP90AA1 (heat shock protein 90 alpha family class A member 1): DTC
- PPARA (peroxisome proliferator activated receptor alpha): agonist; DTC, GuideToPharmacology
- GPR119 (G protein-coupled receptor 119): agonist; GuideToPharmacology
